# respiratory system development

Organism: Homo sapiens
Source: Gene Ontology annotations
Aspect: biological process
Evidence codes: IEA electronic annotation; ISS sequence or structural similarity

The progression of the respiratory system over time from its formation to its mature structure. The respiratory system carries out respiratory gaseous exchange.

Genes annotated directly (3):
- PHOX2B (paired like homeobox 2B): involved in, ISS; IEA
- SPEF2 (sperm flagellar and cilia associated 2): acts upstream of or within, ISS
- TCF21 (transcription factor 21): involved in, ISS

Further genes annotated to more specific terms (77):
- CRISPLD2 (cysteine rich secretory protein LCCL domain containing 2)
- FGF10 (fibroblast growth factor 10)
- FGF7 (fibroblast growth factor 7)
- CLCN2 (chloride voltage-gated channel 2)
- CELSR1 (cadherin EGF LAG seven-pass G-type receptor 1)
- NPHP3 (nephrocystin 3)
- SFTPD (surfactant protein D)
- SKI (SKI proto-oncogene)
- ALDH1A3 (aldehyde dehydrogenase 1 family member A3)
- SHH (sonic hedgehog signaling molecule)
- ASCL1 (achaete-scute family bHLH transcription factor 1)
- SLC23A1 (solute carrier family 23 member 1)
- CEBPA (CCAAT enhancer binding protein alpha)
- PROX1 (prospero homeobox 1)
- BAG6 (BAG cochaperone 6)
- ATP7A (ATPase copper transporting alpha)
- PKD1 (polycystin 1, transient receptor potential channel interacting)
- VEGFA (vascular endothelial growth factor A)
- SIX4 (SIX homeobox 4)
- MME (membrane metalloendopeptidase)
- CTSH (cathepsin H)
- EPAS1 (endothelial PAS domain protein 1)
- ZIC3 (Zic family zinc finger 3)
- STRA6 (signaling receptor and transporter of retinol STRA6)
- BASP1 (brain abundant membrane attached signal protein 1)
- CHD7 (chromodomain helicase DNA binding protein 7)
- BMP2 (bone morphogenetic protein 2)
- GLI3 (GLI family zinc finger 3)
- BMP4 (bone morphogenetic protein 4)
- FOXF1 (forkhead box F1)
- GRHL2 (grainyhead like transcription factor 2)
- TGFB3 (transforming growth factor beta 3)
- CTSZ (cathepsin Z)
- DNAAF1 (dynein axonemal assembly factor 1)
- ABCA3 (ATP binding cassette subfamily A member 3)
- PDGFA (platelet derived growth factor subunit A)
- PKDCC (protein kinase domain containing, cytoplasmic)
- PHF14 (PHD finger protein 14)
- ITGA3 (integrin subunit alpha 3)
- GLI2 (GLI family zinc finger 2)
- YWHAZ (tyrosine 3-monooxygenase/tryptophan 5-monooxygenase activation protein zeta)
- FGFR2 (fibroblast growth factor receptor 2)
- PHEX (phosphate regulating endopeptidase X-linked)
- WT1 (WT1 transcription factor)
- PDPN (podoplanin)
- CLDN18 (claudin 18)
- HMGCS2 (3-hydroxy-3-methylglutaryl-CoA synthase 2)
- FBN1 (fibrillin 1)
- NKX2-1 (NK2 homeobox 1)
- COL3A1 (collagen type III alpha 1 chain)
- RBP4 (retinol binding protein 4)
- BLOC1S6 (biogenesis of lysosomal organelles complex 1 subunit 6)
- CCDC40 (coiled-coil domain 40 molecular ruler complex subunit)
- WNT11 (Wnt family member 11)
- DISP1 (dispatched RND transporter family member 1)
- IGFBP5 (insulin like growth factor binding protein 5)
- SMCHD1 (structural maintenance of chromosomes flexible hinge domain containing 1)
- LOXL3 (lysyl oxidase like 3)
- ANO1 (anoctamin 1)
- WFDC2 (WAP four-disulfide core domain 2)
- SREBF1 (sterol regulatory element binding transcription factor 1)
- SOX11 (SRY-box transcription factor 11)
- FOXJ1 (forkhead box J1)
- CHI3L1 (chitinase 3 like 1)
- NFIB (nuclear factor I B)
- TBX2 (T-box transcription factor 2)
- MSC (musculin)
- LTA4H (leukotriene A4 hydrolase)
- ERRFI1 (ERBB receptor feedback inhibitor 1)
- WNT7B (Wnt family member 7B)
- MSX1 (msh homeobox 1)
- SIX1 (SIX homeobox 1)
- BMPR2 (bone morphogenetic protein receptor type 2)
- RCN3 (reticulocalbin 3)
- MIR17HG (miR-17-92a-1 cluster host gene)
- ASS1 (argininosuccinate synthase 1)
- CCDC39 (coiled-coil domain 39 molecular ruler complex subunit)

Identifier: GO:0060541
Parent terms: is a system development; is a animal gross anatomical part developmental process
Child terms with annotated genes: lung development (64); nose development (10); bronchus development (2); trachea development (4); diaphragm development (7)
